Gene set: Hereditary hypercarotenemia and vitamin A deficiency ORPHA:199285
Species: Homo sapiens
Database: Enrichr library Orphanet Augmented 2021
Set type: genes associated with a disease
Resource: http://www.orphadata.org/

Genes (101):
- UGT1A10 (UDP glucuronosyltransferase family 1 member A10)
- SGK2 (serum/glucocorticoid regulated kinase 2)
- MISP (mitotic spindle positioning)
- NGEF (neuronal guanine nucleotide exchange factor)
- ARFGEF3 (ARFGEF family member 3)
- MUC2 (mucin 2, oligomeric mucus/gel-forming)
- KIF12 (kinesin family member 12)
- SLC13A2 (solute carrier family 13 member 2)
- SHANK2 (SH3 and multiple ankyrin repeat domains 2)
- NR1H4 (nuclear receptor subfamily 1 group H member 4)
- TMEM238L (transmembrane protein 238 like)
- CADPS2 (calcium dependent secretion activator 2)
- KCNK1 (potassium two pore domain channel subfamily K member 1)
- TMEM125 (transmembrane protein 125)
- SOWAHB (sosondowah ankyrin repeat domain family member B)
- BTC (betacellulin)
- POU2AF3 (POU class 2 homeobox associating factor 3)
- CDS1 (CDP-diacylglycerol synthase 1)
- SOWAHA (sosondowah ankyrin repeat domain family member A)
- VWA1 (von Willebrand factor A domain containing 1)
- CKMT1B (creatine kinase, mitochondrial 1B)
- PRR15L (proline rich 15 like)
- TSPAN8 (tetraspanin 8)
- TSPAN1 (tetraspanin 1)
- ADH1C (alcohol dehydrogenase 1C (class I), gamma polypeptide)
- HNF1B (HNF1 homeobox B)
- NPNT (nephronectin)
- EPB41L1 (erythrocyte membrane protein band 4.1 like 1)
- UGT1A8 (UDP glucuronosyltransferase family 1 member A8)
- B3GALT5 (beta-1,3-galactosyltransferase 5)
- TM4SF4 (transmembrane 4 L six family member 4)
- SYT13 (synaptotagmin 13)
- MUC13 (mucin 13, cell surface associated)
- COBL (cordon-bleu WH2 repeat protein)
- ERICH5 (glutamate rich 5)
- TRIM31 (tripartite motif containing 31)
- AC007325
- EPB41L4B (erythrocyte membrane protein band 4.1 like 4B)
- OR7E14P (olfactory receptor family 7 subfamily E member 14 pseudogene)
- MYO5C (myosin VC)
- GAREM1 (GRB2 associated regulator of MAPK1 subtype 1)
- MUC3A (mucin 3A, cell surface associated)
- WWC1 (WW and C2 domain containing 1)
- CAMSAP3 (calmodulin regulated spectrin associated protein family member 3)
- TFF1 (trefoil factor 1)
- TINAG (tubulointerstitial nephritis antigen)
- SYTL5 (synaptotagmin like 5)
- CLDN2 (claudin 2)
- AGR2 (anterior gradient 2, protein disulphide isomerase family member)
- PLEKHH1 (pleckstrin homology, MyTH4 and FERM domain containing H1)
- ACE2 (angiotensin converting enzyme 2)
- CAPN9 (calpain 9)
- PLCH1 (phospholipase C eta 1)
- CLRN3 (clarin 3)
- CKMT1A (creatine kinase, mitochondrial 1A)
- CYP2C18 (cytochrome P450 family 2 subfamily C member 18)
- TOX3 (TOX high mobility group box family member 3)
- CLDN3 (claudin 3)
- FAM149A (family with sequence similarity 149 member A)
- C2orf72 (chromosome 2 open reading frame 72)
- GJB1 (gap junction protein beta 1)
- HNF4G (hepatocyte nuclear factor 4 gamma)
- PLEKHA7 (pleckstrin homology domain containing A7)
- BCO1 (beta-carotene oxygenase 1)
- MYO5B (myosin VB)
- FA2H (fatty acid 2-hydroxylase)
- LRATD1 (LRAT domain containing 1)
- KIAA1217 (KIAA1217)
- SLC1A1 (solute carrier family 1 member 1)
- SHROOM3 (shroom family member 3)
- MS4A8 (membrane spanning 4-domains A8)
- GOLT1A (golgi transport 1A)
- FLRT3 (fibronectin leucine rich transmembrane protein 3)
- USH1C (USH1 protein network component harmonin)
- TOM1L1 (target of myb1 like 1 membrane trafficking protein)
- SOX9 (SRY-box transcription factor 9)
- UGT1A6 (UDP glucuronosyltransferase family 1 member A6)
- RNF186 (ring finger protein 186)
- RHPN2 (rhophilin Rho GTPase binding protein 2)
- ERBB3 (erb-b2 receptor tyrosine kinase 3)
- ELF3 (E74 like ETS transcription factor 3)
- KLHDC7A (kelch domain containing 7A)
- CGN (cingulin)
- PLEKHA6 (pleckstrin homology domain containing A6)
- LRRC31 (leucine rich repeat containing 31)
- ENTPD8 (ectonucleoside triphosphate diphosphohydrolase 8)
- MYO6 (myosin VI)
- RSPH1 (radial spoke head component 1)
- SYBU (syntabulin)
- AGR3 (anterior gradient 3, protein disulphide isomerase family member)
- MAL2 (mal, T cell differentiation protein 2)
- SLC44A3 (solute carrier family 44 member 3)
- EPCAM (epithelial cell adhesion molecule)
- TSPAN12 (tetraspanin 12)
- MYH14 (myosin heavy chain 14)
- EPS8L3 (EPS8 signaling adaptor L3)
- TTLL6 (tubulin tyrosine ligase like 6)
- ATP1B1 (ATPase Na+/K+ transporting subunit beta 1)
- KRT20 (keratin 20)
- PLS1 (plastin 1)
- PRR15 (proline rich 15)
